17970077-Table5
Homo sapiens, Harmonizome dataset GeneSigDB Published Gene Signatures

Study: PMID:17970077
Link: http://genesigdb.org/genesigdb/signaturedetail.jsp?signatureId=17970077-Table5
Set type: PubMedID
Association: gene-PubMedID associations by PubMedID of publication reporting gene signature
Measurement: association by data aggregation

Genes (47):
DSC3, SHB, ECM1, ZFP36L2, CREM, FOSB, THBS1, S100A4, IDH3A, RPP38, MAP1A, RAP1A, HLA-DMB, TCIRG1, CYP11A1, PPP2R1A, PHKB, IQGAP1, FMO1, PTPRA, STAT1, CD59, INHBA, KCNK1, CSNK1G2,
ARHGEF12, BMI1, ID1, IL10RA, FEZ2, VIP, CD74, MRC1, GCGR, GATA6, MYH10, USP6NL, CDX2, PNRC1, IGF1, TRIM10, BCR, TNFAIP3, KCNQ1, HLA-E, MBL2, SEC14L1
